Organism: Mus musculus
Source: Gene Ontology annotations
Aspect: biological process
Further genes annotated only to more specific terms: 412
Evidence codes: IBA biological aspect of ancestor; IDA direct assay; IEA electronic annotation; IGI genetic interaction; IMP mutant phenotype; ISA sequence alignment; ISO sequence orthology; ISS sequence or structural similarity; NAS non-traceable author statement; RCA reviewed computational analysis; TAS traceable author statement

Genes annotated directly (144):
- Zfp385a (zinc finger protein 385A): involved in, IMP PMID:17719541
- Hip1 (huntingtin interacting protein 1): acts upstream of or within, ISO PMID:11788820
- Relt (RELT tumor necrosis factor receptor): involved in, IBA; IEA; ISO
- Casp12 (caspase 12): acts upstream of or within, IDA (occurs in fibroblast) PMID:12847083 | involved in, IBA
- Fbxo21 (F-box protein 21): acts upstream of or within, IMP PMID:35987460
- Pdcd6 (programmed cell death 6): acts upstream of or within, IDA PMID:8560270
- Dio3 (deiodinase, iodothyronine type III): acts upstream of or within, IMP PMID:20203194
- Pdcd6ip (programmed cell death 6 interacting protein): acts upstream of or within, TAS PMID:10858458
- Tcirg1 (T cell, immune regulator 1, ATPase, H+ transporting, lysosomal V0 protein A3): acts upstream of or within, IMP PMID:21305608; IMP PMID:23908015
- Gdf6 (growth differentiation factor 6): involved in, ISS
- Polb (polymerase (DNA directed), beta): acts upstream of or within, IMP PMID:24388753
- Thoc1 (THO complex 1): acts upstream of or within, RCA PMID:12819136
- Pidd1 (p53 induced death domain protein 1): involved in, IEA; IBA; ISO
- Dmd (dystrophin, muscular dystrophy): acts upstream of or within, IMP PMID:20716577
- Pycard (PYD and CARD domain containing): acts upstream of or within, ISO PMID:11139337
- Prkcd (protein kinase C, delta): involved in, ISS; ISO; IEA
- Col6a1 (collagen, type VI, alpha 1): acts upstream of or within, IMP PMID:14625552; IGI with Ppif PMID:19293339; IMP PMID:20716577; IMP PMID:21037586; 4 more
- Kremen1 (kringle containing transmembrane protein 1): involved in, IMP PMID:26206087
- Tradd (TNFRSF1A-associated via death domain): acts upstream of or within, RCA PMID:12819136
- Bnip1 (BCL2/adenovirus E1B interacting protein 1): acts upstream of or within, ISO PMID:7954800
- Ift80 (intraflagellar transport 80): acts upstream of or within, IMP PMID:32227389
- Ctnnbl1 (catenin, beta like 1): acts upstream of or within, ISO PMID:12659813
- Casp9 (caspase 9): acts upstream of or within, IDA (occurs in fibroblast) PMID:12847083; IMP PMID:16469926; IDA (occurs in epithelial cell; occurs in uterus) PMID:17901126 | involved in, IBA; IEA; ISO
- Gm12610 (predicted gene 12610): acts upstream of or within, IDA PMID:31674275
- Dapk3 (death-associated protein kinase 3): involved in, ISO; IEA
- Acin1: acts upstream of or within, ISS PMID:10490026
- Cidec (cell death-inducing DFFA-like effector c): acts upstream of or within, ISO PMID:12429024 | involved in, IEA; IBA
- Minar2 (membrane integral NOTCH2 associated receptor 2): acts upstream of or within, IMP PMID:35727972
- Abcc1 (ATP-binding cassette, sub-family C member 1): acts upstream of or within, IMP (occurs in fetal cardiomyocyte) PMID:26822305
- Bcl2 (B cell leukemia/lymphoma 2): acts upstream of or within, IMP (occurs in lymphocyte; occurs in blood) PMID:8170972; IMP (occurs in T cell; occurs in thymus) PMID:8372353; IMP (occurs in T cell; occurs in bone marrow) PMID:8372353; IMP (occurs in B cell; occurs in thymus) PMID:8372353; 3 more
- Bcl2l12 (BCL2 like 12): acts upstream of or within, RCA PMID:12819136
- Exoc5 (exocyst complex component 5): acts upstream of or within negative effect, IMP (part of homeostasis of number of cells within a tissue; occurs in epithelial cell; occurs in kidney) PMID:26040895
- Marcks (myristoylated alanine rich protein kinase C substrate): involved in, IMP PMID:30655546
- Trp53 (transformation related protein 53): acts upstream of or within, IDA PMID:16183742; IGI with Kat2a PMID:17325035 | involved in, IMP PMID:17434459; IEA
- Scml2 (Scm polycomb group protein like 2): acts upstream of or within, IMP (occurs in spermatocyte; happens during pachytene) PMID:25634095
- Sema6a (sema domain, transmembrane domain (TM), and cytoplasmic domain, (semaphorin) 6A): involved in, NAS PMID:10993894
- Ep300 (E1A binding protein p300): involved in, IEA; ISO; ISS PMID:9194565
- Ift57 (intraflagellar transport 57): acts upstream of or within, ISO PMID:11788820
- Galnt3 (polypeptide N-acetylgalactosaminyltransferase 3): acts upstream of or within, IMP PMID:25107907
- Eva1a (eva-1 homolog A, regulator of programmed cell death): acts upstream of or within, IMP PMID:28151473
- Irak3 (interleukin-1 receptor-associated kinase 3): acts upstream of or within, RCA PMID:12819136
- Tchp (trichoplein, keratin filament binding): involved in, ISS; IBA; ISO
- Kcnj8 (potassium inwardly-rectifying channel, subfamily J, member 8): acts upstream of or within, IMP PMID:24498880; IMP PMID:30315808
- Cul1 (cullin 1): acts upstream of or within, IMP (occurs in ectodermal cell) PMID:10508527; ISO | involved in, IEA
- Cd2ap (CD2-associated protein): acts upstream of or within, IMP PMID:14512504; IMP PMID:15213232; IMP PMID:19679673; IGI with Inppl1 PMID:28878342
- Epo (erythropoietin): acts upstream of or within, IDA PMID:17300687
- Sh3glb1 (SH3-domain GRB2-like B1 (endophilin)): acts upstream of or within, ISO PMID:11259440
- Cib1 (calcium and integrin binding 1): involved in, ISO; ISS PMID:10366599
- Rbm14 (RNA binding motif protein 14): acts upstream of or within, IMP (occurs in embryonic stem cell; occurs in epiblast) PMID:31794640
- Rb1 (RB transcriptional corepressor 1): involved in, IMP PMID:18638549
- Cideb (cell death-inducing DNA fragmentation factor, alpha subunit-like effector B): acts upstream of or within, ISO PMID:12429024 | involved in, IEA; IBA
- Pbld1 (phenazine biosynthesis-like protein domain containing 1): involved in, IMP PMID:39362857; IEA; ISO
- Tnfrsf1a (tumor necrosis factor receptor superfamily, member 1a): involved in, IMP (occurs in brain) PMID:17884256
- Epg5 (ectopic P-granules 5 autophagy tethering factor): acts upstream of or within, IMP PMID:27715390
- Ddit3 (DNA-damage inducible transcript 3): involved in, IMP PMID:22265908
- Bnip2 (BCL2/adenovirus E1B interacting protein 2): acts upstream of or within, ISO PMID:7954800 | involved in, IBA
- Cul7 (cullin 7): acts upstream of or within, RCA PMID:12819136
- Tnfrsf10b (tumor necrosis factor receptor superfamily, member 10b): acts upstream of or within, RCA PMID:12819136
- Dapk1 (death associated protein kinase 1): acts upstream of or within, ISO | involved in, IEA; ISO
- Cep70 (centrosomal protein 70): acts upstream of or within, IMP (occurs in sperm) PMID:33980814
- Mtfp1 (mitochondrial fission process 1): acts upstream of or within, IMP PMID:30325740
- Casp8 (caspase 8): acts upstream of or within, IDA PMID:16183742; ISO | involved in, IEA; IBA; ISO
- Errfi1 (ERBB receptor feedback inhibitor 1): acts upstream of or within, IGI with Pten PMID:20418913; IDA PMID:22975324; IMP PMID:22975324
- Akap1 (A kinase anchor protein 1): involved in, IMP PMID:32072193
- Cyfip2 (cytoplasmic FMR1 interacting protein 2): involved in, ISS; IBA; IEA; ISO
- Afp (alpha fetoprotein): acts upstream of or within, IMP PMID:36301669
- Casp7 (caspase 7): acts upstream of or within, IGI with Casp3 (occurs in fibroblast) PMID:16469926 | involved in, IBA; IEA; ISO
- Pea15a (proliferation and apoptosis adaptor protein 15A): acts upstream of or within, RCA PMID:12819136
- Dbndd2 (dysbindin domain containing 2): acts upstream of or within, IDA PMID:18096156
- Umod (uromodulin): acts upstream of or within, IMP PMID:29145399
- Bnip3 (BCL2/adenovirus E1B interacting protein 3): acts upstream of or within, ISO PMID:7954800
- Sfrp2 (secreted frizzled-related protein 2): acts upstream of or within, IMP PMID:18729207
- Plscr3 (phospholipid scramblase 3): involved in, IMP PMID:21785166; IBA; IEA; ISO
- Wt1 (WT1 transcription factor): acts upstream of or within, IMP PMID:16418481
- Topaz1 (testis and ovary specific PAZ domain containing 1): acts upstream of or within, IMP (occurs in spermatocyte) PMID:26358182
- Bnipl (BCL2/adenovirus E1B 19kD interacting protein like): acts upstream of or within, ISO | involved in, IBA; ISO
- Aifm1 (apoptosis-inducing factor, mitochondrion-associated 1): involved in, IBA; ISO
- Nudt2 (nudix hydrolase 2): involved in, ISS PMID:11937063
- Malt1 (MALT1 paracaspase): acts upstream of or within, RCA PMID:12819136
- Tfpt (TCF3 (E2A) fusion partner): involved in, IEA; ISS; ISO
- Fhad1 (forkhead-associated phosphopeptide binding domain 1): acts upstream of or within, IMP PMID:38563001
- Pmaip1 (phorbol-12-myristate-13-acetate-induced protein 1): acts upstream of or within, ISO | involved in, IEA
- Aatk (apoptosis-associated tyrosine kinase): acts upstream of or within, IDA PMID:9444961
- Cryaa (crystallin, alpha A): acts upstream of or within, IMP PMID:18056999
- Dnaja3 (DnaJ heat shock protein family (Hsp40) member A3): acts upstream of or within, IMP PMID:16327803
- Bok (BCL2-related ovarian killer): involved in, ISO; IEA
- Elp6 (elongator acetyltransferase complex subunit 6): acts upstream of or within, IMP PMID:27715390
- Kcnj11 (potassium inwardly rectifying channel, subfamily J, member 11): acts upstream of or within, IMP PMID:24498880
- Fas (Fas cell surface death receptor): acts upstream of or within, IMP (occurs in prostate gland) PMID:8700551; IMP (occurs in epididymis) PMID:8700551; ISO | involved in, IEA
- Stk17b (serine/threonine kinase 17b (apoptosis-inducing)): involved in, ISO; IEA
- Lsp1 (lymphocyte specific 1): acts upstream of or within, TAS PMID:10961883
- Fchsd1 (FCH and double SH3 domains 1): acts upstream of or within, IMP PMID:34168078
- Ppif (peptidylprolyl isomerase F (cyclophilin F)): acts upstream of or within, IGI with Col6a1 PMID:19293339
- Pcdha9 (protocadherin alpha 9): acts upstream of or within, ISA PMID:29477871; ISO PMID:29477871
- Casp3 (caspase 3): acts upstream of or within, IDA (occurs in fibroblast) PMID:12847083; IMP PMID:12970760; IMP (occurs in fibroblast) PMID:16469926; IDA (occurs in epithelial cell; occurs in uterus) PMID:17901126; 1 more | involved in, IDA PMID:24378336; IBA; IEA; ISO
- Comp (cartilage oligomeric matrix protein): acts upstream of or within, IMP PMID:17588960
- Bag4 (BCL2-associated athanogene 4): acts upstream of or within, RCA PMID:12819136
- Bcl2l13 (BCL2 like 13): acts upstream of or within, IMP PMID:31266807; RCA PMID:12819136 | involved in, IEA
- Ostn (osteocrin): acts upstream of or within, IMP (occurs in fibro/adipogenic progenitor cell) PMID:38232727
- Bak1 (BCL2-antagonist/killer 1): acts upstream of or within, IGI with Bcl2l11 (occurs in thymocyte; occurs in thymus) PMID:15967824 | involved in, IEA; ISO
- Traf7 (TNF receptor-associated factor 7): acts upstream of or within, ISO PMID:15001576 | involved in, IBA
- Muc2 (mucin 2): acts upstream of or within, IMP PMID:11872843
- Bag6 (BCL2-associated athanogene 6): acts upstream of or within, RCA PMID:12819136 | involved in, ISS; IEA; ISO
- Taf10 (TATA-box binding protein associated factor 10): acts upstream of or within, IMP PMID:10469660
- Prickle1 (prickle planar cell polarity protein 1): involved in, IMP PMID:23913870
- Gpr65 (G-protein coupled receptor 65): involved in, TAS PMID:15618224
- Smo (smoothened, frizzled class receptor): acts upstream of or within, IMP (occurs in embryonic stem cell) PMID:35353806
- Moap1 (modulator of apoptosis 1): acts upstream of or within, ISO PMID:11060313; RCA PMID:12819136
- Cycs (cytochrome c, somatic): acts upstream of or within, IDA PMID:16757556
- Chek2 (checkpoint kinase 2): acts upstream of or within, IMP (occurs in thymocyte) PMID:18614044
- Kat5 (K(lysine) acetyltransferase 5): involved in, IDA PMID:30655546
- Inppl1 (inositol polyphosphate phosphatase-like 1): acts upstream of or within, IDA PMID:28878342; IGI with Cd2ap PMID:28878342
- Klf1 (Kruppel-like transcription factor 1 (erythroid)): acts upstream of or within, IMP PMID:22835905
- Usp53 (ubiquitin specific peptidase 53): acts upstream of or within, IMP (occurs in Deiter's cell) PMID:26609154
- Cdk5 (cyclin dependent kinase 5): acts upstream of or within, IDA PMID:9126296
- Cflar (CASP8 and FADD-like apoptosis regulator): involved in, IBA; ISO
- Ripk1 (receptor (TNFRSF)-interacting serine-threonine kinase 1): involved in, IMP PMID:28842570; IMP PMID:29440439; IMP PMID:30867408; IMP PMID:31511692; 5 more
- Shc4 (SHC (Src homology 2 domain containing) family, member 4): acts upstream of or within, IMP PMID:22948967
- Thrb (thyroid hormone receptor beta): acts upstream of or within, IMP (negatively regulates retinal cone cell development) PMID:20203194
- Lrp1 (low density lipoprotein receptor-related protein 1): acts upstream of or within, IMP PMID:32546759
- Mdm2 (MDM2 proto-oncogene): involved in, IDA PMID:30879903; IEA; ISO
- Zfp36l1 (zinc finger protein 36, C3H type-like 1): acts upstream of or within, IMP PMID:15226444
- Mir668 (microRNA 668): acts upstream of or within negative effect, IMP PMID:30325740
- Pfkfb3 (6-phosphofructo-2-kinase/fructose-2,6-biphosphatase 3): acts upstream of or within, IMP PMID:35087090
- Tbx2 (T-box 2): involved in, IMP PMID:33795231
- Bax (BCL2-associated X protein): acts upstream of or within, IMP PMID:10201940; IDA PMID:9560217 | involved in, IEA; ISO
- Dffa (DNA fragmentation factor, alpha subunit): involved in, IEA; IBA
- Fndc4 (fibronectin type III domain containing 4): acts upstream of or within, IMP (occurs in cardiac muscle cell) PMID:39197598
- Bcl2l14 (BCL2 like 14): acts upstream of or within, RCA PMID:12819136 | involved in, IEA; ISO
- Cidea (cell death-inducing DNA fragmentation factor, alpha subunit-like effector A): involved in, IEA; IBA
- Gpx1 (glutathione peroxidase 1): acts upstream of or within, IMP (occurs in myoblast) PMID:16934683; IMP (occurs in myoblast) PMID:16962942
- Smad3 (SMAD family member 3): acts upstream of or within, IMP PMID:19679673
- Gpx4 (glutathione peroxidase 4): acts upstream of or within, IMP PMID:24599700
- Ccr5 (C-C motif chemokine receptor 5): acts upstream of or within, IMP PMID:36301669
- Trp63 (transformation related protein 63): acts upstream of or within, TAS PMID:14555234 | involved in, IEA
- Mfsd8 (major facilitator superfamily domain containing 8): acts upstream of or within, IMP PMID:35087090
- Bbln (bublin coiled coil protein): acts upstream of or within, IMP PMID:32569872
- Nr4a1 (nuclear receptor subfamily 4, group A, member 1): acts upstream of or within, IMP PMID:17434920
- Pten (phosphatase and tensin homolog): acts upstream of or within, IGI with Errfi1 PMID:20418913
- Lrriq1 (leucine-rich repeats and IQ motif containing 1): acts upstream of or within, IMP (occurs in sperm) PMID:36129630
- Nhlh2 (nescient helix loop helix 2): acts upstream of or within positive effect, IGI with Nhlh1 PMID:17573818
- Ppia (peptidylprolyl isomerase A): involved in, ISS; ISO
- Dedd2 (death effector domain-containing DNA binding protein 2): acts upstream of or within, RCA PMID:12819136 | involved in, IEA
- Atf2 (activating transcription factor 2): involved in, IMP PMID:17189429

Genes annotated directly: involved in, IEA (31):
Dedd, Pak5, Bcl10, Tnfsf12, Cdkn2a, Dffb, Nkx3-1, Notch2, Bmf, Rack1, Ctsc, Fasl, Cul3, Bik, Dap3, Pou4f1, Birc6, Ctsh, Pou4f3, Sav1, Diablo, Trp73, Gramd4, Ppp1r13b, Rnf152,
Tnfrsf9, Il2ra, Il1a, Pou4f2, Xaf1, Apaf1

Genes annotated directly: involved in, IEA; ISO (10):
1600014C10Rik, Bad, Emp1, Emp3, Myd88, Pawr, Ppard, Ripk2, Tgfbr2, Tnfrsf21

Genes annotated directly: acts upstream of or within, ISO (9):
- Carm1 (coactivator-associated arginine methyltransferase 1)
- Cdip1 (cell death inducing Trp53 target 1)
- Dap (death-associated protein)
- Fbxo9 (F-box protein 9)
- Ifng (interferon gamma)
- Pdcd5 (programmed cell death 5)
- Rbx1 (ring-box 1)
- Rfk (riboflavin kinase)
- Skp1 (S-phase kinase-associated protein 1)

Genes annotated directly: involved in, ISO (9):
Ahcyl1 Bbc3 Bcl2l10 Chek1 Gzmm Parp1 Plscr1 Pml Pmp22

Genes annotated directly: involved in, ISS; IEA; ISO (15):
Nsg1, Foxo1, Fadd, Emp2, Ogt, Irf1, Brat1, Vdac1, Mcm2, Stk4, Ercc2, Pbld2, Ercc3, Melk, Fastkd2

Genes annotated directly: involved in, IBA (7):
- Atcay (ATCAY kinesin light chain interacting caytaxin)
- Casp2 (caspase 2)
- Casp4 (caspase 4, apoptosis-related cysteine peptidase)
- Casp6 (caspase 6)
- Ddit4 (DNA-damage-inducible transcript 4)
- Pdcd2l (programmed cell death 2-like)
- Prune2 (prune homolog 2)

Shown not to apply (2):
- Trpv2 (transient receptor potential cation channel, subfamily V, member 2): involved in, IDA PMID:20357111
- Fgf13 (fibroblast growth factor 13): involved in, IMP PMID:22726441

GO term: apoptotic process
A programmed cell death process which begins when a cell receives an internal (e.g. DNA damage) or external signal (e.g. an extracellular death ligand), and proceeds through a series of biochemical events (signaling pathway phase) which trigger an execution phase. The execution phase is the last step of an apoptotic process, and is typically characterized by rounding-up of the cell, retraction of pseudopodes, reduction of cellular volume (pyknosis), chromatin condensation, nuclear fragmentation (karyorrhexis), plasma membrane blebbing and fragmentation of the cell into apoptotic bodies. When the execution phase is completed, the cell has died.
Identifier: GO:0006915
Synonyms: apoptotic cell death; apoptotic programmed cell death; programmed cell death by apoptosis
Parent terms: is a programmed cell death
Child terms with annotated genes: inflammatory cell apoptotic process (8); apoptotic mitochondrial changes (75); muscle cell apoptotic process (14); myeloid cell apoptotic process (8); glial cell apoptotic process (6); anoikis (10); fibroblast apoptotic process (3); neuron apoptotic process (91); apoptotic process in bone marrow cell (1); leukocyte apoptotic process (38); endothelial cell apoptotic process (6); mesenchymal cell apoptotic process (3); apoptotic signaling pathway (297); execution phase of apoptosis (52); apoptotic process in response to mitochondrial fragmentation (2); melanocyte apoptotic process (1); apoptotic process involved in development (30); epithelial cell apoptotic process (35); fat cell apoptotic process (1); retinal cell apoptotic process (5)
